Organism: Gallus gallus
Source: Gene Ontology annotations
Aspect: biological process
Evidence codes: IEA electronic annotation

Genes annotated directly (1):
- LOC107057318 (uncharacterized LOC107057318): involved in, IEA

Further genes annotated to more specific terms (2):
ACOT7, NUDT19

GO term: fatty-acyl-CoA catabolic process
The chemical reactions and pathways resulting in the breakdown of a fatty-acyl-CoA, any derivative of coenzyme A in which the sulfhydryl group is in thiolester linkage with a fatty-acyl group.
Identifier: GO:0036115
Synonyms: fatty-acyl-CoA breakdown; fatty-acyl-CoA catabolism; fatty-acyl-CoA degradation
Parent terms: is a fatty-acyl-CoA metabolic process; is a sulfur compound catabolic process; is a purine-containing compound catabolic process; is a nucleoside phosphate catabolic process; is a fatty acid derivative catabolic process
Child terms with annotated genes: medium-chain fatty-acyl-CoA catabolic process (2); long-chain fatty-acyl-CoA catabolic process (1); butyryl-CoA catabolic process (1)
